Pathway: Synthesis of dolichyl-phosphate-glucose
Species: Rattus norvegicus
Database: Reactome, Enrichment Map gene sets
Identifier: 10185623
Note: members projected from human orthologs

Genes (2):
- Alg5 (ALG5, dolichyl-phosphate beta-glucosyltransferase)
- Nudt14 (nudix hydrolase 14)
